ML117
Homo sapiens, Probes & Drugs

Targets (11):
- FFP: biochemical pActivity 4.8
- HTT (huntingtin): biochemical pActivity 4.9
- LEF: biochemical pActivity 5.1
- LMNA (lamin A/C): biochemical pActivity 4.95
- MAPK1 (mitogen-activated protein kinase 1): biochemical pActivity 4.6
- NPSR1 (neuropeptide S receptor 1): biochemical pActivity 4.8
- PKM (pyruvate kinase M1/2): biochemical pActivity 4.85
- RMLC: biochemical pActivity 6.85
- RMLD: biochemical pActivity 6.4
- RORC (RAR related orphan receptor C): biochemical pActivity 5.6
- TP53 (tumor protein p53): biochemical pActivity 4.5
